Factor: hlh-1 (Myoblast determination protein 1 homolog)
Species: Caenorhabditis elegans
Database: GTRD 18.06
Method: at least one ChIP-seq meta-cluster of the factor in the promoter, -1000 to +100 bp from the transcription start site

Bound genes (97):
21ur-11798 21ur-13076 21ur-14633 21ur-14677 21ur-14922 21ur-15082 21ur-15223 21ur-15428 21ur-2982 21ur-3416 21ur-3912 21ur-4010 21ur-4254 21ur-441 21ur-4907 21ur-6139 21ur-7824 21ur-7967 21ur-8764 21ur-8766 21ur-9060 anr-25 aqp-2 ari-1.2 B0273.112
C01G6.13 C04C11.8 C05D9.10 C05D9.11 C05D9.3 C08F1.11 C10G6.51 C14F11.14 C16E9.11 C16E9.15 C16E9.22 C18B12.4 C18B12.9 C30E1.9 C31H1.97 C50H11.17 cnt-2 eef-1A.2 egal-1 EGAP1.4 F08D12.7 F13D11.3 F13D11.7 F13D11.9 F38E11.10
F38E11.24 F38E11.9 F43B10.4 F43B10.5 F46H5.9 F54D10.5 F58D5.t1 F58H1.17 F58H1.24 F58H1.25 fahd-1 his-72 hlh-1 hrpr-1 hsr-9 imb-3 M163.17 mdl-1 mir-52 mtm-3 mup-2 R05D7.2 row-1 rps-19 rsp-6
sav-1 T13C5.6 T22E5.10 T22E5.13 T22E5.15 T26E3.13 test-1 tnt-3 txt-14 unc-36 W06H8.9 W08A12.2 Y37A1B.332 Y37A1B.333 Y37A1B.336 Y37A1B.337 Y49E10.36 Y51A2D.28 Y55D5A.3 ZK20.8 ZK20.9 ZK688.5
